Alexandromys montebelli: curated Gene Ontology annotations
Source: UniProt-GOA
Evidence codes: ISS sequence or structural similarity

follicle-stimulating hormone activity (molecular function, GO:0016913)
- CGA (Glycoprotein hormones alpha chain): enables, ISS

extracellular region (cellular component, GO:0005576)
- CGA: located in, ISS

follicle-stimulating hormone complex (cellular component, GO:0016914)
- CGA: part of, ISS

G protein-coupled receptor signaling pathway (biological process, GO:0007186)
- CGA: involved in, ISS

positive regulation of steroid biosynthetic process (biological process, GO:0010893)
- CGA: involved in, ISS

regulation of signaling receptor activity (biological process, GO:0010469)
- CGA: involved in, ISS
